# Basophil, Undefined

Organism: Homo sapiens
Source: CellMarker 2.0
Tissue: Undefined
Condition: normal

Marker genes (34):
- Fc-epsilon RI-alpha: company (PMID )
- IL5RA (interleukin 5 receptor subunit alpha): reported as CD125; company (PMID )
- CD218: company (PMID )
- PTGDR2 (prostaglandin D2 receptor 2): reported as CD294; company (PMID )
- TLR9 (toll like receptor 9): reported as CD289; company (PMID )
- TLR4 (toll like receptor 4): reported as CD284; company (PMID )
- TLR2 (toll like receptor 2): reported as CD282; company (PMID )
- CD63 (CD63 molecule): company (PMID )
- IGHE (immunoglobulin heavy constant epsilon): reported as IgE; company (PMID )
- PTPRC (protein tyrosine phosphatase receptor type C): reported as CD45; company (PMID )
- CD69 (CD69 molecule): company (PMID )
- LAMP1 (lysosome associated membrane protein 1): reported as CD107a; company (PMID )
- CD19 (CD19 molecule): company (PMID )
- CD9 (CD9 molecule): company (PMID )
- CD22 (CD22 molecule): company (PMID )
- ITGAL (integrin subunit alpha L): company (PMID )
- ANPEP (alanyl aminopeptidase, membrane): reported as CD13; company (PMID )
- CD33 (CD33 molecule): company (PMID )
- TLR6 (toll like receptor 6): reported as CD286; company (PMID )
- ENPP3 (ectonucleotide pyrophosphatase/phosphodiesterase 3): reported as CD203c; company (PMID )
- FCGR3A (Fc gamma receptor IIIa): reported as CD16; company (PMID )
- GATA2 (GATA binding protein 2): company (PMID )
- CCR2 (C-C motif chemokine receptor 2): reported as CD192; company (PMID )
- CD38 (CD38 molecule): company (PMID )
- IL3RA (interleukin 3 receptor subunit alpha): reported as CD123; company (PMID )
- IL2RA (interleukin 2 receptor subunit alpha): reported as CD25; company (PMID )
- CD40LG (CD40 ligand): reported as CD154; company (PMID )
- ICAM1 (intercellular adhesion molecule 1): reported as CD54; company (PMID )
- CD44 (CD44 molecule (IN blood group)): company (PMID )
- CCR3 (C-C motif chemokine receptor 3): company (PMID )
- CEBPA (CCAAT enhancer binding protein alpha): company (PMID )
- SPN (sialophorin): reported as CD43; company (PMID )
- TLR1 (toll like receptor 1): reported as CD281; company (PMID )
- C5AR1 (complement C5a receptor 1): reported as CD88; company (PMID )

Cell Ontology: CL:0000767
